Organism: Danio rerio
Source: Alliance of Genome Resources disease annotations
Evidence codes: IEA electronic annotation

Associated genes (1):
- msh5 (mutS homolog 5): implicated via orthology, IEA based on MSH5 (Hsa)

Disease: spermatogenic failure 74
A spermatogenic failure characterized by nonobstructive azoospermia due to complete meiotic arrest at the spermatocyte zygotene or pachytene stage that has material basis in homozygous mutation in the MSH5 gene on chromosome 6p21.33.
Identifier: DOID:0070573
Synonyms: SPGF74
Parent terms: is a autosomal recessive disease; is a spermatogenic failure
